Organism: Caenorhabditis elegans
Source: WormBase anatomy annotations

Genes expressed here (1):
- nlp-3 (Neuropeptide-Like Protein): WBPaper00004975

Structure: pm1VL
Pharyngeal muscle cell
Identifier: WBbt:0004334
Parent terms: is a pm1 precursor
